microRNA set: DNA synthesis involved in DNA repair (GO:0000731)
Species: Rattus norvegicus
Database: miEAA, GO Annotations indirect mature

microRNAs (6):
rno-miR-9a-5p, rno-miR-200a-3p, rno-miR-93-5p, rno-miR-34a-5p, rno-miR-140-5p, rno-miR-138-5p
